Gene set: cilium
Species: Homo sapiens
Database: Harmonizome dataset GO Cellular Component Annotations 2023
Description: A specialized eukaryotic organelle that consists of a filiform extrusion of the cell surface and of some cytoplasmic parts. Each cilium is largely bounded by an extrusion of the cytoplasmic (plasma) membrane, and contains a regular longitudinal array of microtubules, anchored to a basal body. (Gene Ontology, GO_0005929)
Link: http://amigo.geneontology.org/amigo/term/GO:0005929
Set type: cellular component
Association: gene-cellular component associations from curated gene annotations
Measurement: association by literature curation

Genes (258):
ADCY10, ADCY3, ADCY5, AHI1, AKAP4, ALPK1, ANKS3, ANXA1, ARL13A, ARL13B, ARL2, ARL3, ARL6, ATP6V1D, BBIP1, BBS1, BBS2, BBS4, BBS5, BBS7, BBS9, BEST2, CABS1, CABYR, CAMSAP3,
CASK, CATSPERB, CATSPERG, CBL, CCDC39, CCDC40, CCDC66, CCSAP, CEP104, CEP19, CEP20, CEP41, CEP89, CFAP100, CFAP126, CFAP161, CFAP20, CFAP206, CFAP221, CFAP251, CFAP300, CFAP47, CFAP61, CFAP69, CFAP70,
CFAP73, CFAP91, CILK1, CLXN, CNGA2, CNGA4, CNGB1, CSNK1A1, CYRIB, CYS1, DAAM1, DCDC2, DLEC1, DNAAF11, DNAAF5, DNAH11, DNAH17, DNAH2, DNAH5, DNAH7, DNAH9, DNAI1, DNAI4, DNAI7, DNAJB13,
DNALI1, DRC4, DRC7, DRC9, DRD1, DRD2, DRD5, DYNC2H1, DYNC2I1, DYNC2I2, DYNC2LI1, DYNLL1, DYNLL2, DYNLRB1, DYNLRB2, EFCAB7, EPS8L1, EVC, EVC2, FAM161A, FAM161B, FANK1, FFAR4, FHDC1, FLCN,
FUZ, GALR2, GALR3, GLI2, GLI3, GPR157, GPR161, GPR19, GPR83, GPR88, GRK2, HAVCR1, HHIP, HOATZ, HYLS1, IFT122, IFT140, IFT172, IFT20, IFT22, IFT25, IFT27, IFT38, IFT43, IFT46,
IFT52, IFT54, IFT56, IFT57, IFT70A, IFT74, IFT80, IFT81, IFT88, INTU, IQCB1, IQCE, IQUB, KIF17, KIF19, KIF27, KIF3A, KIF3B, KIF3C, KIF7, KIFAP3, KISS1R, LCA5, MAK, MBD1,
MCHR1, MKKS, MLF1, MNS1, MOK, MOSMO, NEK8, NME5, NPFFR1, NPHP1, NPHP3, NPHP4, NPY2R, ODAD1, ODAD3, OFD1, OXCT2, P2RY1, PAFAH1B1, PCARE, PDE4C, PDE6D, PDGFRA, PDZD7, PKD1,
PKD1L1, PKD2, PKD2L1, PKHD1, PMPCA, PRLHR, PROM1, PROM2, PTCH1, RAB10, RAB14, RAB15, RAB8A, RHO, RILPL1, RILPL2, ROPN1, ROPN1B, ROPN1L, RP2, RPGRIP1L, RRP7A, RSPH1, RSPH3, RSPH4A,
RSPH9, SAXO1, SCNN1A, SEPTIN2, SEPTIN7, SEPTIN9, SHANK2, SHANK3, SMO, SORD, SPA17, SSTR3, TAS2R43, TBC1D30, TCTN2, TCTN3, TEDC1, TEDC2, TMEM138, TMEM17, TMEM216, TMEM231, TMEM67, TNPO1, TOGARAM1,
TOGARAM2, TRPV4, TSGA10, TSGA10IP, TSSK1B, TTC21B, TTC23, TTC8, TTLL1, TTLL11, TTLL13, TTLL2, TTLL3, TTLL4, TTLL5, TTLL6, TTLL7, TTLL8, TTLL9, TUB, TULP1, TULP2, TULP3, TXNDC15, UBXN10,
UMOD, UNC119B, USH1C, USP9X, WDPCP, WDR19, WDR35, WHRN
